HOXC8 (homeobox C8)
Homo sapiens, RegNetwork

Targets (10):
- BMPR1A (bone morphogenetic protein receptor type 1A)
- BTF3P11 (basic transcription factor 3 pseudogene 11)
- BTG2 (BTG anti-proliferation factor 2)
- GMNN (geminin DNA replication inhibitor)
- HOMEZ (homeobox and leucine zipper encoding)
- JUN (Jun proto-oncogene, AP-1 transcription factor subunit)
- SMAD1 (SMAD family member 1)
- SMAD4 (SMAD family member 4)
- SMAD6 (SMAD family member 6)
- TNFRSF11B (TNF receptor superfamily member 11b)
